Organism: Homo sapiens
Source: ChEA3 tissue library, endocrine glands
Content: genes co-expressed with the factor in samples of this tissue

Co-expressed genes (300):
REPIN1, CEP170B, MEF2D, CIC, INTS1, PHF2, TAOK2, ZNF768, SLC12A7, SMG5, PPP6R2, UPF1, TMEM259, CSNK1G2, CNOT12, ZNF316, RAB11FIP3, U2AF2, CTDP1, ZNF219, PLXNB2, AXIN1, MAP3K6, ZNF653, FLII,
GAK, TRIP6, MRTFA, GPSM1, EIF4H, GOLPH3, LAMA5, PIP5K1C, PI4KA, ATP13A1, TMEM248, SMPD2, PRR12, ABHD17A, ABHD16B, ABHD8, NOP9, ZNF865, ZMIZ2, LRRC14, DLST, MINK1, TRIM26, LZTR1, ARL8A,
FBXW5, MXD4, ACIN1, DLG5, RAPGEF1, NSMF, ZNF142, CDIPT, PDCD6IP, ZNF282, RP11-958N24.1, AKT1, SRRT, PPP1R12C, AKAP8L, ENTPD6, RAI1, KIFC2, PLCB3, DDAH1, CEP131, RXRA, TLE5, ZNF592, PRRC2A,
HDAC7, PIGQ, SREBF1, IQSEC2, DCAF15, GORASP1, INPPL1, ZNF784, PKD1P1, NBEAL2, TRIM62, PRRC2B, ZER1, FBRS, LAMB2, BMI1, CLCN7, CHIC1, SH2B2, TMEM129, PGAP6, ZBTB4, C1QTNF1, ADAT3, PPP6R1,
FLOT1, MCL1, SNPH, ANKRD13B, GIGYF1, PACS2, ZFAND3, ABR, PRKRIP1, FAM199X, ANAPC2, OLFM2, CLUH, AAGAB, SLC12A4, ADAM15, OGFR, IL17RC, MFSD6, ZNF837, MTMR3, GSE1, GIT1, ZC3H3, ZNRF2P1,
ATN1, NFIC, UBTF, CENPB, ANO8, PCBP4, FBXL19, SNX12, UBE2H, SETD1B, SCAF1, LMNA, SHC2, ZC3H7B, ZNF672, STAT6, MYO1C, HIP1R, ENGASE, PRR14, KCTD17, GGT7, MYO9B, SH3GLB2, ABCC3,
AGAP3, PIEZO1, RPS6KA1, USF2, TBKBP1, KRABD3, VAV2, FAM193B, ZDHHC5, DENND4B, CLASRP, RNF220, SLC9A6, ZNF787, SEPTIN9, RAB5C, LMTK1, FKBP8, ZSWIM4, MTA1, SGSM2, ZNF598, NELFB, PKN1, DAB2IP,
GNL1, DAPK3, PRKCSH, AP2A1, ATXN1L, ARHGAP39, SPIRE1, LRRC47, DTX3, NACC1, DPP7, XAB2, SUN1, RAF1, TCF20, MAP3K3, FAM120A, SDF4, ZNF155, SMARCD2, GLYR1, SCRIB, SYNJ1, NEK7, PKD1,
USP35, SNRNP70, TOB2, INO80E, ZNF513, GMIP, EXOC7, LRCH4, CLSTN3, CTNNA1, NECTIN2, AFTPH, STOX1, SLC49A4, OCRL, ARHGEF40, TBC1D22B, CPLANE2, RP11-1212A22.1, RHOT2, RBM15B, BAHCC1, WAC, MOAP1, CSTF2T,
ZNF467, MOB2, ABCA7, JADE2, CMTR1, FAM171A2, SPTBN2, EEF2, ZNF398, PSAP, GPD2, KDM5C, POLDIP3, WWP2, LMTK2, TXNIP, IL13RA1, SYMPK, BRSK1, CASKIN2, VEZF1, GSDMD, CAMSAP3, TRAPPC14, TBL3,
CTIF, ACTN4, CHD3, ARHGEF10L, SUPT5H, MVP, FZD6, UNC93B1, ACADVL, RAD23B, KIF1C, ARHGEF11, GAA, PICK1, NAGA, GATA2, DVL3, SUPT6H, NCOR2, ABL1, CDK16, CDC42BPB, PTPA, ZDHHC8, TNPO2,
PPP4R1, TMEM198, LRP11, TYK2, TFE3, TNS2, SLC39A7, RING1, PHC2, FPGS, CNTROB, GRK2, AKAP17A, CCAR2, CPTP, PEX5, MARK2, TEKTIP1, DYNC2I2, CAMK1, RHBDF1, NIBAN2, BCAR1, CAMSAP2, DOHH

Transcription factor: ZBTB7B (zinc finger and BTB domain containing 7B)
